Organism: Homo sapiens
Source: Harmonizome dataset Reactome Pathways 2024
Set type: pathway
Association: protein-pathway associations from curated pathways
Measurement: association by literature curation

Genes (25):
CDKN2A LMNB1 PRDX1 LMNA TP53 C1QBP FASLG BCL2L11 CDK5R1 CDC25C CDC25B CAPN1 APP FOXO3 CDK5 CAPN2 CDC25A CAST GOLGA2 CAPNS2 JUN CAPNS1 YWHAE SOD2 PRDX2

Gene set: Defective Intrinsic Pathway for Apoptosis
Link: https://reactome.org/PathwayBrowser/#/R-HSA-9734009
